GO0042769 dna damage response detection of dna damage
Homo sapiens, miEAA, miRWalk GO mature

microRNAs (55):
hsa-let-7a-5p, hsa-let-7b, hsa-let-7b-5p, hsa-let-7c, hsa-let-7c-5p, hsa-let-7d-5p, hsa-let-7e, hsa-let-7e-5p, hsa-let-7f-5p, hsa-let-7g, hsa-let-7g-5p, hsa-miR-1225-3p, hsa-miR-1226-3p, hsa-miR-124-3p, hsa-miR-125b-5p, hsa-miR-128-3p, hsa-miR-129-2-3p, hsa-miR-129-5p, hsa-miR-1301-3p, hsa-miR-138-5p, hsa-miR-149-5p, hsa-miR-151a-5p, hsa-miR-15b-5p, hsa-miR-16-5p, hsa-miR-17-5p,
hsa-miR-185-5p, hsa-miR-191-5p, hsa-miR-193b-3p, hsa-miR-196b-5p, hsa-miR-204-5p, hsa-miR-21-5p, hsa-miR-223-3p, hsa-miR-26a-5p, hsa-miR-26b-5p, hsa-miR-29b-3p, hsa-miR-30a-5p, hsa-miR-30b-5p, hsa-miR-30c-5p, hsa-miR-331-3p, hsa-miR-335-5p, hsa-miR-339-5p, hsa-miR-340-5p, hsa-miR-34a-5p, hsa-miR-34b-3p, hsa-miR-34c-5p, hsa-miR-370-3p, hsa-miR-375-3p, hsa-miR-454-3p, hsa-miR-484, hsa-miR-615-3p,
hsa-miR-760, hsa-miR-874-3p, hsa-miR-92a-1-5p, hsa-miR-93-3p, hsa-miR-98-5p
